Organism: Candida albicans SC5314
Source: Gene Ontology annotations
Aspect: molecular function
Evidence codes: IBA biological aspect of ancestor

Genes annotated directly (1):
- DOM34: enables, IBA

GO term: stalled ribosome sensor activity
A molecule that recognizes stalled ribosomes and initiates a signaling response.
Identifier: GO:0170011
Parent terms: is a molecular sensor activity
